brain glioma
Xenopus tropicalis, Alliance of Genome Resources disease annotations

A brain cancer that has material basis in glial cells.

Identifier: DOID:0060108
Synonyms: Familial Glioma of Brain
Parent terms: is a brain cancer; is a high grade glioma
Child terms with annotated genes: brain glioblastoma multiforme (5); chordoid glioma (1); brain stem glioma (1); optic nerve glioma (1)
Evidence codes: IEA electronic annotation

Associated genes (17):
- ptprb (protein tyrosine phosphatase, receptor type B): marker via orthology, IEA based on PTPRB (Hsa)
- casp3.2 (caspase 3, gene 2): implicated via orthology, IEA based on Casp3 (Rno)
- foxa1 (forkhead box A1): marker via orthology, IEA based on FOXA1 (Hsa)
- faslg (Fas ligand): implicated via orthology, IEA based on Faslg (Rno)
- bax (BCL2-associated X protein): marker via orthology, IEA based on Bax (Rno)
- pik3cb (phosphatidylinositol-4,5-bisphosphate 3-kinase catalytic subunit beta): implicated via orthology, IEA based on Pi3K92E (Dme)
- vegfb (vascular endothelial growth factor B): marker via orthology, IEA based on VEGFA (Hsa)
- fas (Fas cell surface death receptor): implicated via orthology, IEA based on Fas (Rno)
- gapdh (glyceraldehyde-3-phosphate dehydrogenase): marker via orthology, IEA based on Gapdh (Rno)
- xrcc1 (X-ray repair complementing defective repair in Chinese hamster cells 1): implicated via orthology, IEA based on XRCC1 (Hsa)
- kdr (kinase insert domain receptor): marker via orthology, IEA based on KDR (Hsa)
- egfr (epidermal growth factor receptor): implicated via orthology, IEA based on EGFR (Hsa)
- bcl2 (B-cell CLL/lymphoma 2): marker via orthology, IEA based on Bcl2 (Rno)
- fadd (Fas associated via death domain): marker via orthology, IEA based on Fadd (Rno)
- h3-3b (H3.3 histone B): implicated via orthology, IEA based on H3-3A (Hsa)
- xrcc3 (X-ray repair complementing defective repair in Chinese hamster cells 3): implicated via orthology, IEA based on XRCC3 (Hsa)
- vegfa (vascular endothelial growth factor A): marker via orthology, IEA based on VEGFA (Hsa)

Further genes annotated to more specific terms (8):
- eef2 (eukaryotic translation elongation factor 2, gene 1)
- eef2.2 (eukaryotic translation elongation factor 2, gene 2)
- lrrc32 (leucine rich repeat containing 32, gene 1)
- ncam1 (neural cell adhesion molecule 1)
- nf1 (neurofibromin 1)
- pdgfra (platelet derived growth factor receptor alpha)
- prkca (protein kinase C, alpha)
- sufu (SUFU negative regulator of hedgehog signaling)
